# oligodactyly

Organism: Mus musculus
Source: Mouse Genome Informatics, Mammalian Phenotype annotations of single-gene genotypes

congenital condition in which some digits or parts of digits are missing

Genes whose perturbation gives this phenotype (37):
- Psph (phosphoserine phosphatase): Psph<tm1a(EUCOMM)Hmgu>/Psph<tm1a(EUCOMM)Hmgu>
- b2b2738Clo: b2b2738Clo/b2b2738Clo
- Hoxd12 (homeobox D12): Hoxd12<m1Hsj>/Hoxd12<m1Hsj> PMID:19108020
- Col1a1 (collagen, type I, alpha 1): Col1a1<tm1(hs1473-PITX1)Smun>/Col1a1<+> PMID:23022097
- Hoxa13 (homeobox A13): Hoxa13<tm1Jwi>/Hoxa13<tm1Jwi> PMID:15385446; Hoxa13<tm1Ipc>/Hoxa13<tm1Ipc> PMID:8898214; Hoxa13<tm2Ipc>/Hoxa13<tm2Ipc> PMID:8898214
- Cyp26b1 (cytochrome P450, family 26, subfamily b, polypeptide 1): Cyp26b1<tm1Hmd>/Cyp26b1<tm1Hmd> PMID:15030763
- Tbx3 (T-box 3): Tbx3<tm2.1Moon>/Tbx3<tm2.1Moon> PMID:22203979
- Os (oligosyndactylism): Os/Os<+>
- Morc2a (microrchidia 2A): Morc2a<em1(IMPC)Wtsi>/Morc2a<em1(IMPC)Wtsi>
- Rfng (RFNG O-fucosylpeptide 3-beta-N-acetylglucosaminyltransferase): Rfng<tm2Tfv>/Rfng<tm2Tfv> PMID:10391239
- Fmn1 (formin 1): Fmn1<ld-3J>/Fmn1<ld-3J>; Fmn1<tm1.1Zllr>/Fmn1<tm1.1Zllr> PMID:15198975; Fmn1<tm2Made>/Fmn1<tm2Made> PMID:19383632; 1 more
- Crebbp (CREB binding protein): Crebbp<Gt(U-San)112Imeg>/Crebbp<+> PMID:9949198
- Hhat (hedgehog acyltransferase): Hhat<tm1Ptch>/Hhat<tm1Ptch> PMID:15075292; Hhat<tm2Ptch>/Hhat<tm2Ptch> PMID:15075292; Hhat<Tg(TFAP2A-cre)1Will>/Hhat<Tg(TFAP2A-cre)1Will> PMID:23055936
- Lrp4 (low density lipoprotein receptor-related protein 4): Lrp4<mitt>/Lrp4<mitt> PMID:17119023; Lrp4<mte>/Lrp4<mte> PMID:17119023; Lrp4<mdig-2J>/Lrp4<mdig-2J>
- Zbtb16 (zinc finger and BTB domain containing 16): Zbtb16<lu-Sfd>/Zbtb16<lu-Sfd> PMID:6067640; Zbtb16<7t>/Zbtb16<7t> PMID:20338044
- Lrp6 (low density lipoprotein receptor-related protein 6): Lrp6<rs>/Lrp6<rs> PMID:15469977
- Wnt7a (WNT family member 7A): Wnt7a<px>/Wnt7a<px>; Wnt7a<tm1Amc>/Wnt7a<tm1Amc> PMID:7885472; Wnt7a<px-r>/Wnt7a<px-r>; 2 more
- Grem1 (gremlin 1, DAN family BMP antagonist): Grem1<tm1Azun>/Grem1<tm1Azun> PMID:15201225; Grem1<tm1Rmh>/Grem1<tm1Rmh> PMID:12808456; Grem1<ld>/Grem1<ld>
- Lmbr1 (limb region 1): Lmbr1<tm1Kng>/Lmbr1<tm1Kng> PMID:11606546
- Sp6 (trans-acting transcription factor 6): Sp6<tm1.1Ibmm>/Sp6<tm1.1Ibmm> PMID:18297738
- Porcn (porcupine O-acyltransferase): Porcn<tm1Vdv>/Porcn<+> PMID:22412863; Porcn<tm1Vdv>/Y PMID:22412863
- Dh (dominant hemimelia): Dh/Dh<+> PMID:14444358
- Rpl10a (ribosomal protein L10A): Rpl10a<em2Mbar>/Rpl10a<em2Mbar> PMID:36123354
- Gas1 (growth arrest specific 1): Gas1<tm2Fan>/Gas1<tm2Fan> PMID:17504940
- Hdlk: Hdlk/Hdlk
- Frem2 (Fras1 related extracellular matrix protein 2): Frem2<my-F11>/Frem2<my-F11> PMID:16087869
- Fbxw4 (F-box and WD-40 domain protein 4): Fbxw4<Dac>/Fbxw4<Dac> PMID:8666395; Fbxw4<Dac-2J>/Fbxw4<Dac-2J> PMID:10471509
- Shh (sonic hedgehog signaling molecule): Shh<tm1Ptch>/Shh<tm1Ptch> PMID:15075292
- Nubp2 (nucleotide binding protein 2): Nubp2<dor>/Nubp2<dor> PMID:31733190
- m12Bei: m12Bei/m12Bei PMID:23968836
- Rpl38 (ribosomal protein L38): Rpl38<Ts>/Rpl38<+> PMID:14779008; Rpl38<Tss>/Rpl38<+> PMID:10889952
- Afm (afamin): Afm<tm1a(KOMP)Wtsi>/Afm<tm1a(KOMP)Wtsi>
- Nubp1 (nucleotide binding protein 1): Nubp1<m1Nisw>/Nubp1<m1Nisw> PMID:23028652
- Fgfr1 (fibroblast growth factor receptor 1): Fgfr1<tm2Jrt>/Fgfr1<tm2Jrt> PMID:9694798; Fgfr1<tm1Jrt>/Fgfr1<tm2Jrt> PMID:9694798
- Lx (luxate): Lx/Lx PMID:24539709
- Usp12 (ubiquitin specific peptidase 12): Usp12<tm1a(EUCOMM)Hmgu>/Usp12<+>
- Sall1 (spalt like transcription factor 1): Sall1<tm1Mrau>/Sall1<tm1Mrau> PMID:12915476

Further genes annotated to more specific terms (11):
- Baiap2 (brain-specific angiogenesis inhibitor 1-associated protein 2)
- Nabp2 (nucleic acid binding protein 2)
- Tcf7l1 (transcription factor 7 like 1 (T cell specific, HMG box))
- Ift140 (intraflagellar transport 140)
- Aktip (AKT interacting protein)
- Prdm1 (PR domain containing 1, with ZNF domain)
- Ncoa6 (nuclear receptor coactivator 6)
- Rgsc570
- vsd
- Rspo2 (R-spondin 2)
- Pitx1 (paired-like homeodomain transcription factor 1)

Identifier: MP:0000565
Synonyms: hypodactyly
Parent terms: is a abnormal digit morphology
Child terms with annotated genes: forelimb oligodactyly (9); hindlimb oligodactyly (10)
